Charcot-Marie-Tooth disease dominant intermediate E
Rattus norvegicus, Alliance of Genome Resources disease annotations

A Charcot-Marie-Tooth disease intermediate type that has material basis in heterozygous mutation in the INF2 gene on chromosome 14q32.

Identifier: DOID:0110205
Synonyms: autosomal dominant intermediate Charcot-Marie-Tooth disease type E; Charcot-Marie-Tooth disease-nephropathy syndrome; CHARCOT-MARIE-TOOTH NEUROPATHY WITH FOCAL SEGMENTAL GLOMERULONEPHRITIS; CMTDIE
Parent terms: is a Charcot-Marie-Tooth disease intermediate type; is a autosomal dominant disease
Evidence codes: IEA electronic annotation

Associated genes (2):
- Inf2 (inverted formin 2): implicated via orthology, IEA based on INF2 (Hsa), form3 (Dme)
- Fhdc1 (FH2 domain containing 1): implicated via orthology, IEA based on form3 (Dme)
